Relations of Homo sapiens ORMDL2 in curated interaction databases, through Pathway Commons

ORMDL2 interacts with AQP6 (IntAct/BioGRID) [PMID 32296183]; ATP5PF (BioGRID) [PMID 33961781]; BCAR1 (BioGRID) [PMID 33001583]; BSCL2 (BioGRID) [PMID 33961781]; CD79A (IntAct/BioGRID) [PMID 32296183]; CNPY3 (BioGRID) [PMID 36966971]; CPQ (BioGRID) [PMID 33961781]; CREB3L1 (IntAct/BioGRID) [PMID 32296183]; CRELD1 (BioGRID) [PMID 33961781]; CYB561 (IntAct/BioGRID) [PMID 32296183]; CYB5R3 (IntAct/BioGRID) [PMID 32296183]; DAPK1 (IntAct/BioGRID) [PMID 29513927]; EBP (IntAct/BioGRID) [PMID 32296183]; ELOVL4 (IntAct/BioGRID) [PMID 32296183]; ESR2 (BioGRID) [PMID 29509190]; FAM210B (IntAct/BioGRID) [PMID 32296183]; FCER1G (BioGRID) [PMID 32296183]; GABBR1 (BioGRID) [PMID 33961781]; GJA8 (IntAct/BioGRID) [PMID 32296183]; GPR183 (IntAct/BioGRID) [PMID 26186194, 28514442, 33961781]; HNF4A (BIND) [PMID 14988562]; KCNJ6 (IntAct/BioGRID) [PMID 32296183]; MMGT1 (IntAct/BioGRID) [PMID 32296183]; NPY2R (IntAct/BioGRID) [PMID 28514442, 33961781]; OPRL1 (BioGRID) [PMID 33961781].
ORMDL2 interacts with PTH2R (BioGRID) [PMID 33961781]; RETREG3 (IntAct/BioGRID) [PMID 32296183]; RPN2 (IntAct/BioGRID) [PMID 28514442, 33961781]; SCN3B (IntAct/BioGRID) [PMID 32296183]; SLC10A1 (IntAct/BioGRID) [PMID 32296183]; SLC18A2 (BioGRID) [PMID 33961781]; SLC22A4 (BioGRID) [PMID 33961781]; SLC22A9 (IntAct/BioGRID) [PMID 28514442, 33961781]; SLC26A6 (BioGRID) [PMID 33961781]; SLC2A12 (IntAct/BioGRID) [PMID 28514442, 33961781]; SLC39A4 (BioGRID) [PMID 26186194]; SLC5A5 (IntAct/BioGRID) [PMID 28514442, 33961781]; SLC5A6 (BioGRID) [PMID 33961781]; SLCO1B1 (IntAct/BioGRID) [PMID 28514442, 33961781]; SPTLC1 (BioGRID) [PMID 35271311]; TCTN3 (IntAct/BioGRID) [PMID 26638075]; TMEM120A (IntAct/BioGRID) [PMID 32296183]; TMEM31 (BioGRID) [PMID 32296183]; TMEM86B (IntAct/BioGRID) [PMID 32296183]; TMX2 (IntAct/BioGRID) [PMID 32296183]; TRIM25 (BioGRID) [PMID 29117863]; TTYH1 (BioGRID) [PMID 33961781]; ZDHHC15 (IntAct/BioGRID) [PMID 32296183].